peptic esophagitis
Homo sapiens, Alliance of Genome Resources disease annotations

INFLAMMATION of the ESOPHAGUS that is caused by the reflux of GASTRIC JUICE with contents of the STOMACH and DUODENUM.

Identifier: DOID:13976
Synonyms: Peptic Esophagitides; peptic reflux disease; Reflux Esophagitides; Reflux Esophagitis; reflux oesophagitis
Parent terms: is a esophagitis; is a peptic ulcer disease
Evidence codes: IAGP association of genotype and phenotype; IEA electronic annotation

Associated genes (15):
- TJP1 (tight junction protein 1): marker via orthology, IEA based on Tjp1 (Rno)
- CLDN3 (claudin 3): marker via orthology, IEA based on Cldn3 (Rno)
- IL13 (interleukin 13): marker via orthology, IEA based on Il13 (Rno)
- IL5 (interleukin 5): marker via orthology, IEA based on Il5 (Rno)
- BMP4 (bone morphogenetic protein 4): marker via orthology, IEA based on Bmp4 (Rno)
- MIR223 (microRNA 223): marker via orthology, IEA based on Mir223 (Rno)
- CLDN4 (claudin 4): marker via orthology, IEA based on Cldn4 (Rno)
- TNF (tumor necrosis factor): implicated via orthology, IEA based on Tnf (Rno)
- EGFR (epidermal growth factor receptor): marker via orthology, IEA based on Egfr (Rno)
- CCL5 (C-C motif chemokine ligand 5): marker via orthology, IEA based on Ccl5 (Rno)
- PSMB9 (proteasome 20S subunit beta 9): marker via orthology, IEA based on Psmb9 (Rno)
- MIR29A (microRNA 29a): marker via orthology, IEA based on Mir29a (Rno)
- F11R (F11 receptor): marker via orthology, IEA based on F11r (Rno)
- PTGES (prostaglandin E synthase): marker via orthology, IEA based on Ptges (Rno)
- VDR (vitamin D receptor): implicated, IAGP PMID:25910066
